Organism: Rattus norvegicus
Source: Gene Ontology annotations
Aspect: biological process
Evidence codes: IDA direct assay; IMP mutant phenotype; ISO sequence orthology; ISS sequence or structural similarity

Genes annotated directly (6):
- Mef2c (myocyte enhancer factor 2C): acts upstream of negative effect, ISS (occurs in dentate gyrus of hippocampal formation); ISS; ISO
- Dorip1 (dopamine receptor interacting protein 1): acts upstream of or within positive effect, ISO
- Rasd1 (ras related dexamethasone induced 1): involved in, IDA PMID:11086993
- Dlg4 (discs large MAGUK scaffold protein 4): involved in, IDA PMID:12930820
- Nrxn1 (neurexin 1): acts upstream of, ISO
- Nlgn1 (neuroligin 1): involved in, IDA PMID:17582332; IMP (occurs in hippocampal formation) PMID:25428619; ISO

GO term: NMDA selective glutamate receptor signaling pathway
The series of molecular signals initiated by glutamate binding to an NMDA-selective glutamate receptor on the surface of the target cell, followed by the movement of ions through a channel in the receptor complex, and ending with the regulation of a downstream cellular process, e.g. transcription.
Identifier: GO:0098989
Parent terms: is a ionotropic glutamate receptor signaling pathway
